# amyloidosis

Organism: Xenopus tropicalis
Source: Alliance of Genome Resources disease annotations
Evidence codes: IEA electronic annotation

A disease of metabolism that is characterized by extracellular tissue deposition of mis-folded amyloid fibrils built up by twisted protofilaments, deposited in the spaces between the cells of vital organs, causing disruption of organ tissue structure and function. These deposits may result in a wide range of clinical manifestations depending upon their type, location, and the amount of deposition.

Associated genes (33):
- adipoq (adiponectin, C1Q and collagen domain containing): marker via orthology, IEA based on ADIPOQ (Hsa)
- apcs (amyloid P component, serum gene 1): implicated via orthology, IEA based on APCS (Hsa)
- apcs.2 (amyloid P component, serum, gene 2): implicated via orthology, IEA based on APCS (Hsa)
- apcs.3 (amyloid P component, serum gene 1): implicated via orthology, IEA based on APCS (Hsa)
- app (amyloid beta precursor protein): implicated via orthology, IEA based on APP (Hsa)
- crp.1 (C-reactive protein, pentraxin-related, gene 1): implicated via orthology, IEA based on APCS (Hsa)
- crp.2 (C-reactive protein, pentraxin-related, gene 2): implicated via orthology, IEA based on APCS (Hsa)
- crp.4 (C-reactive protein, pentraxin-related, gene 4): implicated via orthology, IEA based on APCS (Hsa)
- got1 (glutamic-oxaloacetic transaminase 1): implicated via orthology, IEA based on GOT1 (Hsa)
- htt (huntingtin): implicated via orthology, IEA based on HTT (Hsa)
- iapp (islet amyloid polypeptide): implicated via orthology, IEA based on IAPP (Hsa)
- il6 (interleukin 6): implicated via orthology, IEA based on IL6 (Hsa)
- itm2b (integral membrane protein 2B): implicated via orthology, IEA based on ITM2B (Hsa)
- LOC100487769 (C-reactive protein): implicated via orthology, IEA based on APCS (Hsa)
- LOC100489587 (C-reactive protein): implicated via orthology, IEA based on APCS (Hsa)
- LOC100489659 (C-reactive protein): implicated via orthology, IEA based on APCS (Hsa)
- LOC100489750 (C-reactive protein): implicated via orthology, IEA based on APCS (Hsa)
- LOC100490829 (C-reactive protein): implicated via orthology, IEA based on APCS (Hsa)
- LOC100494645 (C-reactive protein): implicated via orthology, IEA based on APCS (Hsa)
- LOC101730495 (C-reactive protein): implicated via orthology, IEA based on APCS (Hsa)
- LOC108644479 (C-reactive protein): implicated via orthology, IEA based on APCS (Hsa)
- lyz (lysozyme): implicated via orthology, IEA based on LYZ (Hsa)
- MGC107876 (MGC107876 protein): implicated via orthology, IEA based on APCS (Hsa)
- MGC108147 (MGC108147 protein): implicated via orthology, IEA based on APCS (Hsa)
- serpine1 (serpin peptidase inhibitor, clade E (nexin, plasminogen activator inhibitor type 1), member 1): implicated via orthology, IEA based on SERPINE1 (Hsa)
- spaca5 (sperm acrosome associated 5): implicated via orthology, IEA based on LYZ (Hsa)
- tnf (tumor necrosis factor): marker via orthology, IEA based on TNF (Hsa)
- tnfrsf1a (TNF receptor superfamily member 1A): marker via orthology, IEA based on TNFRSF1A (Hsa)
- ttr (transthyretin): implicated via orthology, IEA based on TTR (Hsa)
- XB5742360 (provisional ortholog of amyloid P component, serum): implicated via orthology, IEA based on APCS (Hsa)
- XB5810166 (uncharacterized XB5810166): implicated via orthology, IEA based on APCS (Hsa)
- XB5856184 (provisional ortholog of C-reactive protein): implicated via orthology, IEA based on APCS (Hsa)
- XB5886928 (uncharacterized XB5886928): implicated via orthology, IEA based on APCS (Hsa)

Further genes annotated to more specific terms (27):
aoc2, aoc3, apoe, aqp4, b2m, ccr2, clu, cst8, epcam, fga, gpnmb, gsn, LOC100487834, LOC100489735, LOC100491214, LOC100491706, LOC100498318, LOC108644478, mme, mmp1, mmp2, nlrp12, nlrp3l, osmr, pola1,
tgfbi, XB990108

Identifier: DOID:9120
Synonyms: amyloid disease; amyloidoses
Parent terms: is a Proteostasis Deficiencies
Child terms with annotated genes: Muckle-Wells syndrome (4); immunoglobulin light chain amyloidosis (4); Familial Amyloidosis (18); Amyloid Neuropathies (5); amyloidoma (4); cerebral amyloid angiopathy (11)
